Disease: thyroid Hurthle cell carcinoma
Species: Homo sapiens
Database: GenCC gene-disease validity submissions
Identifier: MONDO:0011836

Genes (1):
- NDUFA13 (NADH:ubiquinone oxidoreductase subunit A13): limited (unknown, Ambry Genetics)
